RISC complex (GO:0016442)
Homo sapiens, miEAA, GO Annotations mature

microRNAs (2):
- hsa-miR-206
- hsa-miR-31-5p
